regulation of MAP kinase activity (GO:0043405)
Rattus norvegicus, miEAA, GO Annotations indirect mature

microRNAs (7):
rno-miR-214-3p, rno-miR-320-3p, rno-miR-322-5p, rno-miR-331-3p, rno-miR-494-3p, rno-miR-99a-5p, rno-miR-9a-5p
